Organism: Homo sapiens
Source: DisGeNET, all sources
Class: Disease or Syndrome

Score 0.1 to 0.3 (3):
- HSD3B2 (hydroxy-delta-5-steroid dehydrogenase, 3 beta- and steroid delta-isomerase 2)
- PAPSS2 (3'-phosphoadenosine 5'-phosphosulfate synthase 2)
- MKRN3 (makorin ring finger protein 3)

Score below 0.1, mostly text-mined (27):
CYP21A2, POMC, AR, SHBG, ADRB3, CYP19A1, NR3C1, IRS1, CHST3, ATRX, GAD2, IGF1, IGF1R, IGF2, IGFBP1, MC2R, MC4R, NDUFB2, SERPINE1, STK11, TBX1, TGM2, VDR, AKR1C3, SORBS1,
HEY2, HSD17B7

Disease: Precocious pubarche
UMLS: C0342541
